Organism: Gallus gallus
Source: Gene Ontology annotations
Aspect: cellular component
Evidence codes: IEA electronic annotation

Genes annotated directly (2):
- SEC31A: part of, IEA
- SEC31B: part of, IEA

Further genes annotated to more specific terms (43):
SEC24A, SEC23A, CLTA, CLTCL1, CLBA1, AP2S1, PEF1, SEC23B, COPB1, COPG2, CLINT1, SYNRG, AP2A2, AP1S2, EPS15, NECAP1, PDCD6, EPN2, AFTPH, STON2, SEC24B, AP1B1, TBC1D5, SAR1A, AP2M1,
STON1, COPA, TMED3, COPZ1, COPG1, AP1M1, COPB2, AP2B1, AP1G1, COPE, CLTB, SEC24D, ARCN1, CLTC, LOC107050649, AP1S3, SEC24C, SLC18A3

GO term: vesicle coat
A membrane coat found on a coated vesicle.
Identifier: GO:0030120
Parent terms: is a membrane coat; part of coated vesicle membrane
Child terms with annotated genes: clathrin vesicle coat (25); COPI vesicle coat (9); COPII vesicle coat (11)
